Organism: Drosophila melanogaster
Source: Gene Ontology annotations
Aspect: biological process
Evidence codes: IMP mutant phenotype

Genes annotated directly (1):
- His2Av (Histone H2A variant): involved in, IMP (has input Lsm11; part of membraneless organelle assembly) PMID:18042462

Further genes annotated to more specific terms (1):
Parp1

GO term: protein localization to nuclear body
A process in which a protein is transported to, or maintained in, a location within a nuclear body.
Identifier: GO:1903405
Synonyms: protein localisation in nuclear body; protein localisation to nuclear body; protein localization in nuclear body
Parent terms: is a protein localization to nucleoplasm
Child terms with annotated genes: protein localization to Cajal body (1)
